Organism: Homo sapiens
Source: Harmonizome dataset GeneRIF Biological Term Annotations
Set type: biological term
Association: gene-biological term associations from literature-supported statements describing functions of genes
Measurement: association by literature curation

Genes (15):
ARPC2, BECN1, BLOC1S2, COG2, DNAJC13, ITGA5, ITGB1, MAGEL2, TRIM27, USO1, VPS35, WASH6P, WASHC1, WASHC2C, WASHC5

Gene set: wash
